Organism: Homo sapiens
Source: Harmonizome dataset DISEASES Curated Gene-Disease Association Evidence Scores
Set type: disease
Association: gene-disease associations by integrating evidence from manual literature curation
Measurement: association by literature curation

Genes (94):
- TTN (titin)
- HCN4 (hyperpolarization activated cyclic nucleotide gated potassium channel 4)
- MYL3 (myosin light chain 3)
- PRKAG2 (protein kinase AMP-activated non-catalytic subunit gamma 2)
- LDB3 (LIM domain binding 3)
- SLC25A4 (solute carrier family 25 member 4)
- RYR2 (ryanodine receptor 2)
- TLL1 (tolloid like 1)
- TNNT2 (troponin T2, cardiac type)
- DSG2 (desmoglein 2)
- PKP2 (plakophilin 2)
- NUP155 (nucleoporin 155)
- MYLK2 (myosin light chain kinase 2)
- PSEN2 (presenilin 2)
- CITED2 (Cbp/p300 interacting transactivator with ED-rich tail 2)
- GATA5 (GATA binding protein 5)
- CSRP3 (cysteine and glycine rich protein 3)
- KCNE2 (potassium voltage-gated channel subfamily E regulatory subunit 2)
- VCL (vinculin)
- GATAD1 (GATA zinc finger domain containing 1)
- GATA6 (GATA binding protein 6)
- DNAJC19 (DnaJ heat shock protein family (Hsp40) member C19)
- LAMA4 (laminin subunit alpha 4)
- BRAF (B-Raf proto-oncogene, serine/threonine kinase)
- TMEM43 (transmembrane protein 43)
- TCAP (titin-cap)
- MYH7 (myosin heavy chain 7)
- SCN4B (sodium voltage-gated channel beta subunit 4)
- GPD1L (glycerol-3-phosphate dehydrogenase 1 like)
- JUP (junction plakoglobin)
- MYH6 (myosin heavy chain 6)
- ABCC9 (ATP binding cassette subfamily C member 9)
- LMNA (lamin A/C)
- EMD (emerin)
- DSP (desmoplakin)
- TSFM (Ts translation elongation factor, mitochondrial)
- CRYAB (crystallin alpha B)
- MYL2 (myosin light chain 2)
- SCN2B (sodium voltage-gated channel beta subunit 2)
- FKRP (fukutin related protein)
- GJA5 (gap junction protein alpha 5)
- AGK (acylglycerol kinase)
- SGCD (sarcoglycan delta)
- KCNE3 (potassium voltage-gated channel subfamily E regulatory subunit 3)
- TNNI3 (troponin I3, cardiac type)
- KCNA5 (potassium voltage-gated channel subfamily A member 5)
- ZFPM2 (zinc finger protein, FOG family member 2)
- NPPA (natriuretic peptide A)
- RBM20 (RNA binding motif protein 20)
- ACTC1 (actin alpha cardiac muscle 1)
- ACADVL (acyl-CoA dehydrogenase very long chain)
- AARS2 (alanyl-tRNA synthetase 2, mitochondrial)
- ACTN2 (actinin alpha 2)
- PLN (phospholamban)
- KCNJ2 (potassium inwardly rectifying channel subfamily J member 2)
- ANKRD1 (ankyrin repeat domain 1)
- BMPR2 (bone morphogenetic protein receptor type 2)
- SCN3B (sodium voltage-gated channel beta subunit 3)
- DES (desmin)
- CTNNA3 (catenin alpha 3)
- MYBPC3 (myosin binding protein C3)
- CAV3 (caveolin 3)
- NKX2-5 (NK2 homeobox 5)
- SCO2 (synthesis of cytochrome C oxidase 2)
- PSEN1 (presenilin 1)
- TAFAZZIN (tafazzin, phospholipid-lysophospholipid transacylase)
- KRAS (KRas proto-oncogene, GTPase)
- CACNB2 (calcium voltage-gated channel auxiliary subunit beta 2)
- SCN1B (sodium voltage-gated channel beta subunit 1)
- TNNC1 (troponin C1, slow skeletal and cardiac type)
- CACNA1C (calcium voltage-gated channel subunit alpha1 C)
- EYA4 (EYA transcriptional coactivator and phosphatase 4)
- TGFB3 (transforming growth factor beta 3)
- JPH2 (junctophilin 2)
- MTO1 (mitochondrial tRNA translation optimization 1)
- KCNQ1 (potassium voltage-gated channel subfamily Q member 1)
- MYPN (myopalladin)
- NEXN (nexilin F-actin binding protein)
- DSC2 (desmocollin 2)
- SDHA (succinate dehydrogenase complex flavoprotein subunit A)
- FKTN (fukutin)
- ELN (elastin)
- GATA4 (GATA binding protein 4)
- MAP2K2 (mitogen-activated protein kinase kinase 2)
- SCN5A (sodium voltage-gated channel alpha subunit 5)
- MAP2K1 (mitogen-activated protein kinase kinase 1)
- BAG3 (BAG cochaperone 3)
- DMD (dystrophin)
- PRDM16 (PR/SET domain 16)
- MYOZ2 (myozenin 2)
- TPM1 (tropomyosin 1)
- TBX20 (T-box transcription factor 20)
- CALR3 (calreticulin 3)
- TMPO (thymopoietin)

Gene list: heart disease
A cardiovascular system disease that involves the heart. (Human Disease Ontology, DOID_114)
